Gene list: alveolar macrophage
Species: Homo sapiens
Database: Harmonizome dataset TISSUES Text-mining Tissue Protein Expression Evidence Scores
Description: Macrophage found in lung and that can be obtained by lung lavage, responsible for clearance of inhaled particles and lung surfactant. Metabolism slightly different from peritoneal macrophages (more oxidative metabolism), often have multivesicular bodies that may represent residual undigested lung surfactant. (BRENDA Tissue and Enzyme Source Ontology, BTO_0000802)
Set type: tissue
Association: protein-tissue associations from automated text-mining of biomedical literature
Measurement: association by text-mining

Genes (460):
TNF, IL1B, SFTPD, CSF2, MRC1, TLR4, CCL3, CXCL8, IL6, TLR2, ALB, ITGAM, SOD2, MMP12, CCL2, IL10, CD4, ACP3, IL1A, NOS2, MARCO, TGFB1, MPO, GUSB, FN1,
CAT, ICAM1, MMP9, LYZ, PLA2G15, DECR1, PLA2G1B, CD163, ALOX5, TBC1D23, ELANE, SFTPB, ITGAL, MYD88, NFKBIA, SFTPC, C5AR1, PTGS2, HMOX1, CLEC7A, CXCL10, CCL13, PI3, CD68, F3,
CXCL1, CCR2, CTSB, HPS1, TSPO, GPX1, GPX5, TIMP1, GPX4, CD79A, CTSD, SCARB2, CD86, PCLAF, TFRC, ACE, IRAK3, SFTPA1, CD36, SERPINA1, SCARB1, IL4, PLG, CCR5, CXCL2,
IL1RN, CCL18, TLR9, MMP1, IL2, HMGB1, CSF2RA, CCL17, LBP, FTH1, CCL5, FTL, PLA2G10, TLR3, SLC35G5, CD80, PDGFB, LY96, HDAC2, CTSS, MGAT4C, ARG1, CCL22, ABCG1, CARD17P,
MMP2, ACTG1, TLR5, GLB1, IL13, CTSL, CXCL5, TNFRSF1B, PLA2G2A, G6PD, ACTB, CSF2RB, CD14, PPARG, CCL8, IFNA1, ALPG, ALPL, ALPP, TNFRSF1A, TF, CDON, LAMP1, CCL4, GSR,
RETNLB, IL18, NAPSA, NLRP3, CR1, CYP1A1, IL23A, CXCR2, GP5, CASP3, JUN, CHIA, CTSG, SLPI, ACP2, RIGI, CD40, FCGR1A, PTGDS, CD276, ANXA1, CALM3, CALM2, TAC1, CALM1,
IFIT1, STAT1, FCER2, LTF, CD209, CXCR3, EDA, TLR6, F7, GAPDH, SPI1, ITGB2, DEFB106B, RAC3, TACR1, RAC1, CYP27A1, ADAM17, SEBOX, EDN1, MMP7, NLRC4, SYK, NOD2, PPBP,
SMPD1, TLR1, GASK1B, TLR7, CXCL9, CXCR6, AKT1, PDE4A, IRAK4, NKRF, IFNL1, IGF1, LGALS3, CD44, TREM2, PLA2G4A, DNAH8, CYB561A3, MAPK14, TMEM131, RACK1, TXN, GYPA, CLEC6A, HLA-DRB1,
SCGB1A1, HDAC9, AGER, ZNF699, LCN2, ATP6V0A1, MAF1, CH25H, ARL14, GLRX, PSTK, CCL7, IL2RA, SPP1, IKBKB, RAPGEF3, PCNA, TBXAS1, NDUFAB1, DEFB1, CFTR, MERTK, PLA2G2E, GSTA1, PCSK1,
CCL24, PLA2G7, S100A9, CTSO, MIR146A, GSTA3, GSTA4, GSTA2, PTGS1, NFE2L2, MAFB, NFKBIB, STAT3, RDH11, LPO, CX3CR1, HCK, PPARA, MIF, RAPGEF1, ASPRV1, CD302, UBAP1, COL26A1, LTB4R,
MSR1, P2RX7, CD72, ANXA5, HP, PARP14, IRAK1, KNG1, SPATA21, HPR, CD163L1, MEFV, GJB6, IFNB1, IFNG, HSPB1, ANPEP, DEFB4A, TMEM26, IL15, OVGP1, ANKRD49, SFTPA2, GCSH, FGL2,
MAP2K3, IL12B, RELA, HOOK3, PKIB, FASLG, HDAC7, DMBT1, IL3, IRF3, TLR8, STK33, CCL16, ANTXR1, LAMP2, CCL11, HPS4, CD151, SLC7A7, CCL4L2, PTAFR, MIXL1, INTS8, NPS, CCL4L1,
LYN, CCR1, CYP1B1, STAT6, ADGRF5, DPP7, SIRPA, SLC7A6, ABCA3, CYP2F1, IMMT, TIMP2, ISG15, TRAF6, ABCA1, NOS3, GLRA1, TACR2, PLAU, CD19, CCL20, HSPA1A, MGAM, CCR3, LTA,
PCDH8, CLCA1, FGF7, PTGES, CD40LG, PTS, TGFB3, SRC, AKAP10, GYPE, CST3, PPIG, NGLY1, LTA4H, ADA, SPG7, APCS, GP2, RGMA, CD33, PIK3IP1, CXCL11, NOD1, MGARP, MST1,
CHRNA4, NELFCD, CASP8, PTPN1, HAND1, HSPA4, CORO1A, SRXN1, BCL3, ANTXR2, CEL, NPC2, INPP5D, MNS1, ACE2, DNTT, CXCL16, FGF1, VAMP7, IFNA6, SOD3, PDGFRA, BACH2, CRP, MAF,
LY75, FCN1, ITGB6, SNN, TREM1, PLA2G4C, MKI67, ITGB3, CTSK, RNASE3, LANCL2, NLRC3, TIPARP, IL33, CAMP, ANXA6, TTC39A, CWC15, CYP2E1, NOS1, TBXA2R, SLC39A4, CASP9, SERPINA4, RNASEH2A,
IRGM, PTGER4, JAK1, MDFI, KSR1, REL, SHE, FHIT, GRP, TLR10, PARP1, NR3C1, MMD, CPM, ITGAE, CANX, RPS19BP1, SARM1, IL5, PLA2G2D, ADM, PDGFRB, HLA-B, GPX2, GBA1,
STUB1, TRPM2, CCR8, CFL1, B3GAT1, CLEC1B, NCR1, PSMA6, CYP2B6, GLRX3, AMT, VIP, CD58, COG8, LAP3, NCF4, CIMIP1, SLC11A1, ALDH3A1, SLC30A1, TRAF1, SLC40A1, BDKRB1, SERPINA2, ATG7,
PTPN11, ATG5, LPL, MAPK8, JAK2, GADD45A, CXCR1, CSN3, ATIC, DDIT3
